microRNA set: C9orf41
Species: Homo sapiens
Database: miEAA, NPInter mature

microRNAs (30):
- hsa-miR-103a-2-5p
- hsa-miR-107
- hsa-miR-1179
- hsa-miR-1183
- hsa-miR-125a-3p
- hsa-miR-1290
- hsa-miR-1293
- hsa-miR-149-3p
- hsa-miR-200a-3p
- hsa-miR-200b-3p
- hsa-miR-200c-3p
- hsa-miR-205-3p
- hsa-miR-2116-3p
- hsa-miR-22-3p
- hsa-miR-26b-3p
- hsa-miR-30d-3p
- hsa-miR-30e-3p
- hsa-miR-3165
- hsa-miR-3167
- hsa-miR-3180-3p
- hsa-miR-338-3p
- hsa-miR-375-3p
- hsa-miR-4273
- hsa-miR-4291
- hsa-miR-4310
- hsa-miR-550a-3p
- hsa-miR-552-3p
- hsa-miR-627-5p
- hsa-miR-764
- hsa-miR-876-3p
